substrate-dependent cell migration (GO:0006929)
Mus musculus, miEAA, GO Annotations indirect mature

microRNAs (20):
- mmu-miR-126a-3p
- mmu-miR-129-5p
- mmu-miR-134-5p
- mmu-miR-150-5p
- mmu-miR-1902
- mmu-miR-1930-5p
- mmu-miR-26a-5p
- mmu-miR-3065-5p
- mmu-miR-31-5p
- mmu-miR-3475-3p
- mmu-miR-34b-5p
- mmu-miR-466d-5p
- mmu-miR-466f
- mmu-miR-466i-5p
- mmu-miR-466k
- mmu-miR-466l-5p
- mmu-miR-5114
- mmu-miR-5133
- mmu-miR-702-3p
- mmu-miR-760-3p
